# negative regulation of protein ubiquitination (GO:0031397)

Organism: Rattus norvegicus
Source: miEAA, GO Annotations indirect mature

microRNAs (3):
rno-miR-1-3p, rno-miR-290, rno-miR-21-5p
